Transcription factor: YBX2 (Y-box binding protein 2)
Species: Homo sapiens
Database: ChEA3 tissue library, osteoblast
Content: genes co-expressed with the factor in samples of this tissue

Co-expressed genes (300):
PLPPR3, MYBPH, PITX3, HOXB9, XIRP2, RASGRF1, FGFR4, KIF26A, SLITRK5, CBFA2T3, SBK2, MNX1, CAMKV, HOXB8, CAMSAP3, L1CAM, KLHL41, FLT4, FOXD3, BCAN, BEND4, MGAT5B, EPHA7, MAGEB6, HOXB5,
CDX2, TNNC1, FOXO6, TNNT2, HOXB6, UTS2R, ADM5, NGFR, CIR1P2, POU4F1, WT1, SP9, UTF1, WNT3A, ADGRA1, BPIFA1, MYL2, KCNQ2, GABRA3, XAGE1A, TNFRSF13C, ELAVL2, MYBPC1, TNNI1, TAC3,
MYH7, RP1-302G2.5, NOP56P2, ALPK3, C6orf15, MYMK, AC006022.4, AF238380.8, FAM166AP1, FGF4, FIGLA, IL6RP1, MS4A13, OR7E83P, RP11-230C9.1, RP5-1100H13.3, RP5-831C21.1, SPIC, TRIM49D1, YY1P1, CHRND, RP11-320N7.1, SMYD1, AVPR2, ACTC1,
GPR179, NCAPGP2, OR10R3P, BECN2, PAX7, VGLL2, IRS4, LBX1, GATA5, NKX2-4, MYF5, SHD, KCNH2, NKAIN4, PRRT4, MSTN, SOX21, HOXB3, MYOD1, PRAME, CYP4F32P, AC006548.26, AC073464.11, AP000362.1, CASP1P1,
CH17-60O17.1, CH17-60O17.4, CTD-2272G21.1, CTD-2526L21.2, CTD-2587H24.4, CTD-2651B20.2, DUX4L10, DUX4L11, DUX4L14, DUX4L15, ENSAP3, FAM8A3P, FGFR1OP2P1, GAGE12C, GAGE12D, GKN3P, HBZ, HMGB1P29, IGHV3-42, IGHV3-79, IGLV3-29, IGLV7-46, KRTAP8-2P, LA16C-349E11.1, MAGEB2,
MGAT2P1, MRPL50P1, MTCO2P4, MYCLP2, NCOR1P3, OR8S21P, PPP1R2P5, RP11-1149M3.2, RP11-130N24.2, RP11-16F15.4, RP11-179A10.3, RP11-197B12.1, RP11-294C11.11, RP11-294C11.3, RP11-300I6.5, RP11-366M4.14, RP11-408E5.4, RP11-432M8.19, RP11-544M22.3, RP11-636N17.1, RP11-983G14.2, RP4-607J2.1, RPL7P3, RPP40P2, SSR1P2,
TRBV12-2, TRIM43CP, UGT1A5, UNCX, USP17L12, USP17L21, VDAC1P12, VN1R91P, PPP1R26P3, RP1-66C13.4, TRIM51BP, AMH, RP6-24A23.6, MEPE, MYL1, FNDC5, LHX6, ARHGAP4, TP73, NPY5R, RAPSN, F13A1, OR2W3, CHRNA1, SAGE1,
MYOG, TIE1, JPH1, CDH15, ACTA1, TNNT3, DUX4L13, GH2, IGHVII-65-1, NRAP, MYO18B, NKX2-1, DUSP9, VSIG2, MYL11, CKM, HMX1, SOX8, KCNJ4, PAGE2, ASB5, GATA4, BMP7, MMP9, PRF1,
GZMB, ARHGAP40, DUSP13B, HOXB4, CHRNB1, MAGEA2, SFRP5, CACNG6, FITM1, LIN28B, CKMT1B, KLHL40, TRIM58, MSLN, KLK8, RP11-872D17.8, RP11-775A1.2, RP11-723C11.2, CT45A10, EN2, MAGEA1, HAND1, WNK2, VAMP8, PRR35,
SGCA, MAPK15, CAV3, LTK, TESC, ARPP21, ELMOD1, CAVIN2, HS3ST5, ACTN2, ZBED10P, CORO7, ADGRG6, MYO3A, PIK3AP1, DLL1, NES, MSI2, MB, GALNT13, ACTB, TCF15, MEGF10, SCGB1C1, TRDV2,
BHLHE23, CARD18, GRPEL2P3, IGHV7-81, IGLC3, OR2AT2P, OR7E163P, RP11-273P3.1, RP11-63E5.1, IGFBPL1, MEIOB, SKP2, LAD1, MYZAP, PHYHIPL, FXYD6, NNAT, LRRC17, GATM, RBFOX1, TBX20, MAGEC3, PAGE5, LYPD6, NKX3-2,
COL2A1, PLEKHG3, GABRQ, FAM163B, MUSK, COX6A2, CHRNA4, HOOK1, LHX1, SFTA3, OLIG2, CHRNG, TESMIN, OR2T8, SOWAHA, PRDM13, CD37, DIPK1B, MPO, DUSP4, SLC22A31, HOXB7, TCAP, CGN, TRIM55
